Relations of Homo sapiens MINK1 in curated interaction databases, through Pathway Commons

MINK1 interacts with ABI1 (HPRD) [PMID 15032605]; ABT1 (BioGRID) [PMID 33961781]; ACTA2 (HPRD) [PMID 15032605]; AFDN (BioGRID) [PMID 34079125]; ALKBH5 (BioGRID) [PMID 35271311]; ALPI (BioGRID) [PMID 32640226]; AP3B1 (BioGRID) [PMID 32640226]; AP3M1 (BioGRID) [PMID 32640226]; ARF6 (BioGRID) [PMID 34079125, 35844135]; ARL13B (BioGRID) [PMID 35844135]; ARL14 (BioGRID) [PMID 35844135]; ARL15 (BioGRID) [PMID 35844135]; ARL4C (BioGRID) [PMID 35844135]; ATG14 (BioGRID) [PMID 33961781]; ATM (IntAct/BioGRID) [PMID 26496610]; AVPR1B (BioGRID) [PMID 33961781]; B3GAT1 (BioGRID) [PMID 34079125]; BRIX1 (BioGRID) [PMID 32640226]; C11orf52 (BioGRID) [PMID 34079125]; C7orf50 (BioGRID) [PMID 32640226]; CALM1 (HPRD) [PMID 15032605]; CALM2 (HPRD) [PMID 15032605]; CALM3 (HPRD) [PMID 15032605]; CAPZB (IntAct/BioGRID) [PMID 32707033]; CAV1 (IntAct/BioGRID) [PMID 32707033].
MINK1 interacts with CAVIN1 (IntAct/BioGRID) [PMID 32707033]; CDH1 (BioGRID) [PMID 25468996]; CFTR (IntAct) [PMID 36012204]; CNKSR3 (IntAct/BioGRID) [PMID 32707033]; CNOT1 (IntAct/BioGRID) [PMID 32707033, 33961781]; CNOT10 (BioGRID) [PMID 33961781]; CNOT11 (IntAct/BioGRID) [PMID 32707033, 33961781]; CNOT2 (IntAct/BioGRID) [PMID 32707033, 33961781]; CNOT3 (IntAct/BioGRID) [PMID 32707033, 33961781]; CNOT6L (BioGRID) [PMID 33961781]; CNOT7 (IntAct/BioGRID) [PMID 32707033, 33961781]; CNOT9 (IntAct/BioGRID) [PMID 32640226, 32707033, 33961781]; CPVL (IntAct/BioGRID) [PMID 32707033]; CSNK2A1 (BioGRID) [PMID 32640226]; CSNK2A2 (BioGRID) [PMID 32640226]; CSNK2B (BioGRID) [PMID 32640226]; CTTNBP2NL (IntAct/BioGRID) [PMID 32640226, 32707033]; DCAF1 (BioGRID) [PMID 32640226]; DDA1 (BioGRID) [PMID 32640226]; DISC1 (IntAct) [PMID 31413325]; DNAJC5 (BioGRID) [PMID 33957083]; DNAJC9 (BioGRID) [PMID 32640226]; DYNLL1 (IntAct/BioGRID) [PMID 32707033]; EBNA1BP2 (BioGRID) [PMID 32640226]; EFNB1 (BioGRID) [PMID 33961781].
MINK1 interacts with ENG (IntAct/BioGRID) [PMID 31540324]; EPB41L4A (BioGRID) [PMID 34079125]; EPHA5 (IntAct/BioGRID) [PMID 35384245]; EPHA7 (IntAct/BioGRID) [PMID 35384245]; ERCC6L (BioGRID) [PMID 35271311]; ESR1 (IntAct/BioGRID) [PMID 31527615]; ESR2 (BioGRID) [PMID 29509190]; EZR (BioGRID) [PMID 34079125]; FANCD2OS (BioGRID) [PMID 33961781]; FECH (BioGRID) [PMID 35271311]; FGFR1 (IntAct/BioGRID) [PMID 35384245]; FGFR1OP2 (BioGRID) [PMID 32640226]; FLOT1 (BioGRID) [PMID 34079125]; FNTB (BioGRID) [PMID 33961781]; GALNT13 (IntAct/BioGRID) [PMID 32707033]; GJA1 (BioGRID) [PMID 34079125]; GJD3 (BioGRID) [PMID 34079125]; GPC4 (IntAct/BioGRID) [PMID 32640226, 32707033]; GPC6 (IntAct/BioGRID) [PMID 32707033]; GRB2 (BioGRID) [PMID 36736316]; GRHL1 (IntAct) [PMID 35013237]; GTF2I (BioGRID) [PMID 32640226]; GTPBP1 (BioGRID) [PMID 33961781]; GTPBP3 (BioGRID) [PMID 35831314]; HADHA (IntAct/BioGRID) [PMID 32640226, 32707033].
MINK1 interacts with HADHB (IntAct/BioGRID) [PMID 32640226, 32707033]; HNRNPCL3 (BioGRID) [PMID 32640226]; HNRNPL (BioGRID) [PMID 28611215]; HRAS (IntAct/BioGRID) [PMID 30194290, 30442766, 30639242]; HSF1 (IntAct) [PMID 25816751]; HSP90AA1 (BioGRID) [PMID 22939624]; HSP90AB1 (IntAct) [PMID 22939624]; IER5 (IntAct) [PMID 25816751, 26496226]; INS (BioGRID) [PMID 32457219]; INSYN1 (BioGRID) [PMID 33961781]; KCNE3 (BioGRID) [PMID 33961781]; KCNK3 (IntAct) [PMID 36012204]; KIF20A (BioGRID) [PMID 31586073]; KIF23 (BioGRID) [PMID 31586073]; KIFAP3 (HPRD) [PMID 15032605]; KLHL20 (IntAct/BioGRID) [PMID 32707033]; KRAS (IntAct/BioGRID) [PMID 30194290, 30442766, 34079125]; LAMP2 (BioGRID) [PMID 34079125]; LAMTOR1 (BioGRID) [PMID 34079125]; LATS1 (BioGRID) [PMID 32640226, 35027733]; LCK (BioGRID) [PMID 34079125]; LONP1 (IntAct/BioGRID) [PMID 32707033]; LYN (BioGRID) [PMID 34079125]; MAP1B (HPRD) [PMID 15032605]; MAP4K4 (IntAct/BioGRID) [PMID 25852190, 32640226, 32707033, 33961781].
MINK1 interacts with MAPRE3 (BioGRID) [PMID 34079125]; MOB3B (BioGRID) [PMID 37536630]; MOB3C (BioGRID) [PMID 37536630]; MOB4 (IntAct/BioGRID) [PMID 32640226, 32707033, 33961781]; NANOS2 (IntAct/BioGRID) [PMID 28514442, 33961781]; NCK1 (BIND/BioGRID/HPRD) [PMID 15469942, 33961781]; NCK2 (IntAct/BioGRID) [PMID 26186194, 28514442, 32640226, 33961781]; NEDD4L (BioGRID) [PMID 19953087]; NEFM (HPRD) [PMID 15032605]; NFYA (BioGRID) [PMID 35271311]; NOP2 (BioGRID) [PMID 26344197]; NRAS (IntAct/BioGRID) [PMID 30194290, 30442766]; NTRK2 (IntAct/BioGRID) [PMID 35384245]; NTRK3 (IntAct/BioGRID) [PMID 35384245]; NUDC (IntAct/BioGRID) [PMID 32707033]; OCLN (BioGRID) [PMID 34079125]; OSBPL8 (BioGRID) [PMID 32640226]; PIPSL (BioGRID) [PMID 33961781]; PKNOX1 (BioGRID) [PMID 35271311]; PKP4 (HPRD) [PMID 15032605]; PLEKHA4 (BioGRID) [PMID 31091453]; PPP1R15A (IntAct/BioGRID) [PMID 28514442, 33961781]; PRDM15 (BioGRID) [PMID 35831314]; PRKAB1 (BioGRID) [PMID 35271311]; PTGES3 (BioGRID) [PMID 33961781].
MINK1 interacts with PTPRK (IntAct/BioGRID) [PMID 27880917]; RAB35 (BioGRID) [PMID 34079125]; RAB5A (BioGRID) [PMID 34079125]; RAC1 (BioGRID) [PMID 31871319]; RAC2 (BioGRID) [PMID 31871319]; RAC3 (BioGRID) [PMID 31871319]; RAP2A (IntAct/BioGRID) [PMID 18930710, 33961781]; RAPGEF1 (BioGRID) [PMID 33961781]; RCC2 (BioGRID) [PMID 32640226]; RHOB (BioGRID) [PMID 31871319, 34079125]; RHOD (BioGRID) [PMID 31871319]; RHOF (BioGRID) [PMID 31871319]; RHOH (BioGRID) [PMID 31871319]; RHOJ (BioGRID) [PMID 31871319]; RHOQ (BioGRID) [PMID 31871319]; RIOK2 (BioGRID) [PMID 33961781]; RPL30 (BioGRID) [PMID 32640226]; RPL32 (BioGRID) [PMID 32640226]; RPL34 (BioGRID) [PMID 32640226]; RPL36 (BioGRID) [PMID 32640226]; RPL37A (BioGRID) [PMID 32640226]; SFN (IntAct/BioGRID) [PMID 36931259]; SH2D4A (BioGRID) [PMID 33961781]; SLC16A8 (BioGRID) [PMID 32640226]; SLC9A8 (BioGRID) [PMID 33961781].
MINK1 interacts with SNRPB (BioGRID) [PMID 32640226]; SPTBN2 (HPRD) [PMID 15032605]; SQSTM1 (IntAct/BioGRID) [PMID 32707033]; SRRM2 (BioGRID) [PMID 32640226]; STARD10 (HPRD) [PMID 15032605]; STAU1 (BioGRID) [PMID 36232890]; STK26 (BioGRID) [PMID 35271311]; STRIP1 (IntAct/BioGRID) [PMID 32640226, 32707033, 33961781]; STRN (IntAct/BioGRID) [PMID 32640226, 32707033, 33961781]; STRN3 (IntAct/BioGRID) [PMID 32640226, 32707033, 33961781]; STRN4 (IntAct/BioGRID) [PMID 32640226, 32707033, 33961781]; SUB1 (BioGRID) [PMID 35271311]; SUGT1 (IntAct/BioGRID) [PMID 32707033]; TEX264 (IntAct/BioGRID) [PMID 26186194, 28514442, 33961781]; TIPARP (BioGRID) [PMID 35439318]; TNIK (IntAct/BioGRID) [PMID 32707033, 33961781]; TNKS1BP1 (IntAct/BioGRID) [PMID 32707033, 33961781]; TP53 (IntAct/BioGRID) [PMID 32707033]; TRAF3IP3 (BioGRID) [PMID 33961781]; TRIM25 (BioGRID) [PMID 29117863]; TSEN15 (IntAct/BioGRID) [PMID 28514442, 33961781]; TUBA1B (HPRD) [PMID 15032605]; U2AF1 (BioGRID) [PMID 32640226]; UBR5 (IntAct/BioGRID) [PMID 32707033]; USP7 (BioGRID) [PMID 36243803].
MINK1 interacts with USP9X (IntAct/BioGRID) [PMID 32707033]; WDR6 (IntAct/BioGRID) [PMID 32707033]; YWHAB (IntAct/BioGRID/HPRD) [PMID 15032605, 36931259]; YWHAE (IntAct/BioGRID) [PMID 36931259]; YWHAG (IntAct/BioGRID) [PMID 36931259]; YWHAH (IntAct/BioGRID) [PMID 36931259]; YWHAQ (IntAct/BioGRID) [PMID 36931259]; YWHAZ (IntAct/BioGRID/HPRD) [PMID 15032605, 36931259]; ZCCHC10 (BioGRID) [PMID 32640226, 33961781]; ZNRD2 (BioGRID) [PMID 33961781]; ZRANB2 (BioGRID) [PMID 32640226].